# alveolar macrophage (part 2 of 3)

Organism: Sus scrofa
Source: TISSUES (Jensen lab), experiments channel; confidence from 1 to 5
Aspect: BrendaTissueOBO

Macrophage found in lung and that can be obtained by lung lavage, responsible for clearance of inhaled particles and lung surfactant. Metabolism slightly different from peritoneal macrophages (more oxidative metabolism), often have multivesicular bodies that may represent residual undigested lung surfactant.

Genes annotated directly: confidence 0, Array, continued:
LOC100523624, STOML1, ZNF48, KHDRBS3, RAI14, NT5E, DMRT1, TUB, PCCA, VAMP2, STIM2, KLHL21, DPH1, DHX30, C9orf152, ABHD14A, MACO1, ANAPC10, TMTC2, MIR652, PPP1R3G, FASLG, CLMN, BRINP2, INTS2,
MYRIP, LOC100511937, LOC100623255, ETHE1, TPM4, ATR, I3L7K4_PIG, DOCK9, TJAP1, KIT, PHYHD1, CENPV, APBB2, SLC30A3, SMYD4, AIG1, RXYLT1, HHIP, RAMAC, GRHL2, NDUFA8, CCDC102A, RPL21, GASK1A, MLLT3,
MIGA1, SLC35H1, DDN, IL16, PFKFB2, MIR339-1, FOXP2, MIDEAS, A0A287ANG8_PIG, TCF19, IFT57, PLGRKT, FGFR3, SLFNL1, PLPP7, COLGALT2, KLC4, DPM2, SLC35E4, ATG9B, PRICKLE2, ADARB1, CCN5, SPATA3, SLC30A8,
GPD1L, WWC1, C6H19orf18, CCNYL1, RASIP1, IGSF8, FFAR4, CBFA2T3, FNDC5, SLC28A1, FGD5, METTL6, SYCE2, WFDC5, COL8A2, TBATA, PPP5C, TMEM116, IZUMO2, IGF2BP1, GNAI1, PCYOX1L, ARL6IP4, ZNF703, INS,
RBM14, DUSP19, ZNF668, NRARP, CRYM, CASD1, GGACT, URM1, NIPAL4, CD40LG, LMTK2, MIR181C, CXorf38, FAM131C, TRPV5, METTL14, CLK3, LPCAT1, SMPD3, PARD3B, CHCHD10, VPS37D, MRPS25, CDK3, DYRK3,
NCAPG, CSKMT, CORO2A, LOC100518330, TMEM170B, ABAT, YIF1B, PTH1R, BNIP1, REPS2, INTS6L, MED4, DUSP3, CYP2U1, IL25, MAGEF1, LCAT, ARNT2, CLASRP, AOC1, CDC37L1, LPCAT2, PSMA2, PCSK2, MAGEB18,
PPAT, PRKAG2, CHST10, RAI2, LYPLA2, RPS19, KRT32, TNIP3, FLRT2, ADAMTSL3, SHISAL1, RGS5, HOXD4, PPP6R2, PENK, TUBE1, ALDH5A1, TAMM41, SDR42E1, XRRA1, ZNF25, ACOT13, HDDC2, DFFB, TEX2,
SOST, MIR9-1, WFDC3, COL4A6, NDC1, CALY, VIL1, VRK2, TNFRSF4, TCEAL4, NT5M, XPA, CEP78, MAL2, ATP5ME, SUGT1, TCTN3, NKX2-4, PRPH, IL18R1, VPS4A, DNAH9, HOXA4, PSMG4, KANK1,
XRCC1, CDX2, TIMM8B, GFAP, KLHDC4, TCERG1, MINDY3, ZNF830, CHML, GATM

Genes annotated directly: confidence 1, Array (4182):
PSMD14 SCO1 TBXAS1 FBH1 DNAJB5 TMEM141 WSCD1 MRPL35 TET3 UFD1 ITSN1 LOC100153598 C1orf112 RHOBTB1 LUC7L3 PARP3 DPH5 RAB13 XPO4 TG ALS2 CDYL TST MRPL10 MARCHF6
L3MBTL2 HECA WIPI2 LOC102166678 TTC1 EIF2B1 MIR212 HSPA14 TAX1BP3 FAS FGFR2 MAML2 USP3 RAB15 GIT1 FAM81A OTULIN COPS3 LRRFIP1 GALK1 ZNF689 PLCG2 LXN OGFOD3 SLU7
MSH2 WDR4 MGLL TMEM203 ZNF648 PANK2 RIC3 ABRAXAS2 CLIC2 SEC23B ANKRD28 MNAT1 PSMC6 ABHD10 BLOC1S1 TPCN1 MCM10 SERPINE1 PRKCI UFSP2 CWF19L1 TMEM214 HAT1 ATL2 BCAP31
ADNP2 HMBS APLP1 CMTM7 HMG20A AATF POLR3D RFX3 DENND1B QPCTL LEMD3 GCA CCDC82 PSMD8 ENTPD4 SH2D6 LOC100737768 DUSP11 LIMD1 CHRD ALG6 LRIG3 SLC25A28 NMD3 ACADS
DDX18 UFM1 ZMPSTE24 NSD1 MMP14 SFTPA1 DENND6A MOB1B EMC10 NSMAF USP45 AP2B1 ATL3 NT5DC1 SF3B4 TMEM92 PILRA ORAI1 RFWD3 GGT7 KCTD5 GTF2I CLEC11A PPP2CB KIAA2013
MATN4 FBXL19 NIPSNAP1 GPANK1 RMND5A ZBTB20 SLA-DOA SEMA3C ALG11 BCL2L14 CUL5 PRKCE HIF1AN ULK1 CTNNBL1 SNRPA CREBZF TAGAP RANBP10 MFN2 PMAIP1 NFKB1 NMUR1 KDM7A AIFM1
ATP6V0A2 ZNF516 MIER1 VCAM1 USF3 COMMD1 PIP4K2C PARP4 IBTK RXRB OSBPL3 UGDH UQCR10 PDS5B NT5DC2 ZCCHC7 BAZ2A PCBP4 ABHD4 GGA3 RPP25L MIR133B TP23 C12orf4 STARD7
SYNE1 THOC6 BTRC RSL1D1 KDM5A CCDC90B SCNM1 SNX1 JMJD6 SMC6 WLS COMMD4 HDHD2 NEK9 FBXO17 NCBP1 CD274 SCRN3 STARD3 PITRM1 NLRP3 TPX2 FANK1 CDK16 STYX
DCAF17 PLAU KIF1B RAB11FIP2 DHX34 VAPA ADGRE4 ELP2 TSC2 DNALI1 WNT10B PLXNA4 ZNF362 PITPNM2 MTMR9 TTC9C STEAP3 TAF6L ACP6 ETS2 RICTOR ICE1 NSD2 RAB11FIP1 ANKRD10
GLYCTK SELENON ARSL CHGA SLC35A3 ARL2 SYMPK COX7A2 PGRMC1 SGK1 TSNAX USP6NL GLCCI1 ZFP36L1 RIT1 HES7 SASH3 SLC8A2 STK10 NDUFAF3 COPB2 FHL3 POGLUT3 RPS2 FOS
NUTF2 MRPS21 PIGV GINM1 ABITRAM PRSS55 PABPN1L A0A287AW63_PIG SNX29 CMTM6 CYP2D6 WIPF2 FUS ADCK5 SKIL RARRES2 FFAR2 RWDD4 GALNT2 LONRF1 PSME4 PANK3 ESYT2 INO80 SIN3A
TLCD3A PRMT9 PPP1R15A VTI1A ANO6 SLC68A1 NUB1 CBX5 MDM4 PDIA5 TMEM243 TGDS CENPC L3MBTL3 SNX9 SRRT TAF4 AP3S2 RFX5 MIR192 BCL2L1 PGM2L1 TRIB3 SDCCAG8 ADGRG5
HMGB1 COX15 MYBL1 KCTD9 GNPAT PBX3 ABTB3 VAX1 LOC100625810 CDKN2AIP CCDC97 SIK3 POMT2 FYB1 ABCA1 ARL4A SLC25A37 DLST EDC3 AAGAB PLOD1 KIF2A CREBBP SSH3 CIITA
MMD CUX1 MINK1 LOC100525350 SLC7A9 DNAJB9 CNRIP1 PRIM1 DENND11 GTF2IRD1 CHI3L2 HIPK4 LOC102158088 PRPF4 SRSF6 SHISA9 CEP350 CD3D PAPPA MEGF6 PJA2 VASH1 CAVIN3 MAP3K3 PPIE
HPS1 F1RJS7_PIG CHMP2A EHMT2 VSIG1 SUPT4H1 MIS18BP1 SGMS1 ATXN7L1 RALA ADORA2A EPCAM GLMN MLX SBDS SFXN4 RRP1B NAA35 TRMT10A RABGEF1 NSDHL DCTN5 CEP68 NAXE GRK5
ARHGEF17 SSH1 DTL ERBB4 E2F6 SNX24 K7GKB8_PIG RAP2C UBALD2 GPSM3 ASTE1 RALGDS DCUN1D5 LMBR1 SMG6 STIL HS3ST3A1 I3LFU3_PIG ENSA GPS2 TRIB1 LRIG1 SFRP1 SLC45A4 TMEM109
NUDT4 ARID5B ERH TMEM201 GALNT7 FAM102A SLC30A7 PYROXD2 ABCG5 SAMD4B INTS14 TUBGCP2 KCNA3 ANKRD40 TRPS1 ATP2B4 CD1D MIR124A-2 BUD13 STK35 GRIA3 SLC45A3 PRKAA1 EIF4A3 HAX1
MIR210 BMP7 CPSF4 SLIT2 CASP8AP2 NFASC CYBC1 A0A287BQ31_PIG MRPL50 TP53INP2 METTL9 SHQ1 AGK MMUT TNPO3 GTF3C4 KSR1 ABCA5 VMA21 DIABLO BECN1 PPIG DUSP4 ZFAND5 HACE1
ATG2B KHNYN HPSE FRRS1 CALCOCO1 OTULINL BTBD3 PSMB9 IFT52 RNF224 HADHA CROT PLEKHA2 CDH24 PDCD4 CAB39L VPS26C PTGIS LOC100622780 NR4A3 NDUFB2 FMNL1 LAMTOR1 QPRT MRPS6
SERTAD1 ARHGAP30 HACL1 INTS6 SFTPC LOC102159861 CLN8 AURKA KLHL24 CAND1 SERBP1 NUDC CYP21A1 RASGRP3 BCL2A1 POLD2 ATP1A4 CUX2 TGFA PCNX4 ADCY1 BRCA1 VAMP4 INPPL1 PLEK
RPL7 NUMA1 ANKRD16 NUP133 QPCT TSR3 CSNK1G1 RANBP3 MEMO1 IFT46 ADIG CARHSP1 FBXO28 CPSF6 AP4E1 NUP50 CEP164 MRPS2 NPPC NCL MAZ RPP38 DBNL NDEL1 HPRT1
GOLGA3 SPART LOC110258087 SSBP1 GPR107 EXOSC1 ARHGEF7 KATNA1 CRYZL1 ELP3 ECD PSMB7 PSMC5 NFYC UFC1 STRBP SUPT3H SCAPER REL NNT CLDN23 ELL2 POLH LSM2 C1orf74
BTBD9 UGCG TBPL1 AHCTF1 HNRNPH3 DYNLL2 GMCL1 NCOA5 CYRIA MPDZ BTBD7 CIART TSKU MTSS1 TSLIG3A PSMD10 PRDM4 IL13RA1 EBF1 EIF2D GRIPAP1 DTX4 CDK7 CEP20 NHSL1
RPS9 TNS1 ITPKC NTN5 MIB2 GIMAP8 LCORL ACOX3 ZRANB1 SAMSN1 ARID4B TNFSF13 ZBTB1 EMC8 SEC61A1 IL17RA POLI CDK9 DPP4 MTHFSD CEP192 SRP72 SACM1L SLC49A4 ORC5
CHM RABIF ROGDI LOC100522401 MPDU1 NRIP1 STK17A AARS1 MMP19 TRUB2 PIP4P1 DLGAP4 ARHGEF11 LMF1 RETREG1 LDAH TMEM209 MRPS35 CRYL1 LOC100519177 STK36 OTUD4 F1RHI4_PIG C5orf24 POLR1D
CLUH MRPL39 COQ2 RABEP1 PLEKHS1 BRD10 PPP2R5C MCM3 LOC100523310 UTP25 ALG5 MED9 ARL15 GTPBP2 STX6 PLEKHA3 METAP1 UNC50 PUM1 GPR183 UPRT OFD1 MED8 MRPL43 MIR1343
IARS1 CENPM TP53RK KMT2D LMNA EDC4 LRRN4 CD244 MRPL52 C18orf25 EBP TRIP11 SLC49A3 RUVBL1 STK24 TMEM229B DGCR8 SORL1 IGF2BP3 PNPLA2 POT1 ARF5 PPP4R2 EXOC7 PHC3
CSK ENTPD6 AGAP2 EIF2S1 ABCF3 ACOD1 BICRAL ASB1 CSDC2 CLCN5 WDR86 HSPA12A CCDC39 GID8 COL11A2 PHETA1 LIMK2 TTC33 RRAGC MREG CHUK ANP32E LIN54 ALDH3A2 KLHL13
TXN2 GOLIM4 CD80 HIGD2A UTP23 MIR874 GPR155 VMP1 ZNF831 LOC100512926 CTNS TERF2 RCOR3 ABCF2 KIF3C MMGT1 GLIS3 MIF DHX35 MIER3 SNRPG CDK20 RPP30 MBP HCFC1R1
RET RALGAPA1 NEDD8 APOBEC3B TEC PDCD5 AKAP17B AK2 TSC1 CARMIL1 CRACD HMGXB4 RALB RNF141 CCNDBP1 SLC22A15 TMLHE CTCFL SELENOO ZNF609 GDAP2 ERN1 MCOLN2 TELO2 CDK5RAP2
POGLUT1 TBC1D15 CLEC16A PIKFYVE LEO1 TRIM24 SRC ALG8 HOPX POLR1B SCYL2 MPZL1 VRK1 SMN1 MIA3 DRG1 CSRNP1 AUP1 PPARGC1A INPP5K BAG1 SLC25A13 RPP40 STX4 COPS9
EXOC5 ZNF7 HEXD IVD C6orf62 ARPC3 CYB5R3 NONO TMEM231 NUP214 TMEM41B TRAK2 PREPL NR3C1 TRMT112 RNF115 ZSWIM6 GOLM2 TRADD SH3YL1 PLIN3 ZNF664 EAF2 ASH2L LOC100624329
MON2 MORC2 TNFRSF11A A0A5G2QVQ2_PIG SLC25A24 TNF POLR1H G6PC3 AMD1 PCK2 RHOA COG8 PPIP5K1 TSPYL2 PRUNE1 RNF5 COX10 CYSLTR2 LOC100152428 LOC100524873 ELF4 ARHGAP32 CAB39 DCAKD MAGI3
ZBTB22 LOC100738642 CPLX1 CD22 KLHL18 KIAA0513 STX2 SCD SLC37A1 CASP3 DOC2A PHEX MVP PAF1 PSMD7 SMTN CIAPIN1 TMEM33 ICMT SENP1 KDELR1 HIC2 ARID4A ELP1 GALM
P2RX5 SLC25A35 PRCC ACOT8 MAOA IRF1 UPF3B KIF16B HM13 GAK MDM2 TRIM23 ZMYM3 A0A5G2RBJ3_PIG PAICS SLC66A1 ARL1 NLRP12 UNK C2CD2 TMEM260 XKR6 HDAC9 PIK3IP1 TMEM106A
LOC100522225 ATP2C1 ST14 PDSS2 PARP8 SZT2 NLK GK5 C12orf29 RPL24 PPIH ATXN7L3 SPOCK2 TRNAU1AP CCNB1 GBF1 NFKBIE WDR11 TARBP1 TERF1 TRA2A RAB3GAP1 OPA1 WRN NOPCHAP1
MDFIC KDM3A NOVA2 EEF1D U2SURP ROCK1 CARM1 YBX1 HDAC6 MPHOSPH9 ARID5A NKD1 TMEM63B MDN1 TMEM115 ING3 ACSL1 VTA1 RAB8B STK26 KAT14 CRAT GGPS1 NDST2 SYT12
GTF3C5 ENTPD5 ARHGEF16 DDX55 UBE3A GALR3 ANKRD12 SLC35A5 UBR3 LOC100521688 LLPH KCNC2 ARHGAP17 PTPRO GARRE1 CALCOCO2 SYTL5 MANBAL TSTD3 PSMD12 PANK4 AGTPBP1 SLC39A11 DNAJB4 PTPN4
MTHFD1 DTX3L UBTD1 GGCX ZFP64 SPAG9 IDH3B TMEM68 PARK7 ADCYAP1R1 AASDH RAB11A MRPS17 CXCL10 SLC10A3 PDZD11 OIP5 RIF1 TAF8 DLK2 DNAJC2 MAPKBP1 LCA5 POLR1A RER1
AVPI1 SERPINE2 CCDC47 MCUR1 SBNO1 TRIM14 SLMAP WDR62 ZNF511 LOC100622590 MDC1 CPEB4 KLHDC3 APAF1 ASAP1 SLA2 SEC23IP UTP18 HSF2BP B3GALNT2 DNAJC16 NRBF2 CCNL2 TPPP SAP30BP
CHD2 EBAG9 PDK1 TRIM8 RNF20 FNBP1 TIMM50 ISG15 NFX1 NUP205 TMEM39A C1QTNF1 MAP3K9 DAG1 RARS2 DOCK4 SLC12A9 LOC100152536 PREP TIGAR ZNF70 TMTC3 PHF1 OR51E1 KCNN4
KTI12 GOLGB1 SPOP CSTF2T POGZ AFG2A PPP6R3 TFEB RBM19 WDR13 SNF8 HIP1R CREB1 TIMM21 NXN TADA2B FUOM TOR4A NMNAT1 C1QTNF2 WDFY4 CABIN1 BLOC1S2 ROCK2 PICK1
NRF1 TBC1D17 ABHD17C CHIT1 ABHD5 CASS4 NIF3L1 DCHS1 LNPEP PTPRJ SIKE1 SBF1 ABCB9 MRPS26 CXCR6 WASHC4 C11orf52 OSCAR KLF13 MAT2B FBXL3 RGS10 ESF1 PLCB4 SDK1
PSMF1 RAB3GAP2 RBBP5 P2RY13 DXO SLC36A1 DNAJA3 NEMF TARDBP RBPJ ZNF24 TCEA1 PAPOLG NIBAN2 DGKD FRAS1 ARAF PDP1 TNFRSF18 PLEKHM3 CCDC71 RETSAT LRWD1 PRKAB1 NOL12
CCDC50 TMEM131 TFPI2 PTBP2 IRAK2 DNAH8 VPS35L IL10RA LUZP1 TTLL10 HSPB6 CPEB3 DNAJB12 ARL2BP DDX47 TAPT1 DIPK1A PRPS1 TRABD SDC4 TBC1D1 CCM2 COPS7A LAMTOR2 NBN
FBXO11 DDX3X TMCO1 REEP3 ZFP92 GSTO1 IGFBP4 SUPT7L SLC30A5 LOC100517129 SMARCA4 F1RIK6_PIG GOLM1 DENND4C ZNF239 TESK1 ACAT1 LHB-2 SETD1B RMI2 NHERF2 TRAF3IP2 NFIL3 PCBD1 DAAM1
ZZZ3 GRSF1 PSMA3 PWP1 NDUFB4 OGDH CSNK1G2 MFSD11 A0A5G2QK97_PIG PEX11A CINP RIPK3 PDPR VEGFA RINL NPEPPS ACADM LRPPRC RBBP6 FOXN4 ARAP2 PIH1D1 RAB40B USPL1 PNISR
DPP8 ZMYND8 ABCB8 SNX5 RNLS FBXO6 CSTF3 DNAL1 COQ10B CMBL NSUN2 DTX3 TTC39B MIOS MIR342 TWF2 EMC1 SYNGAP1 LOC110257159 GCN1 REM1 CD79B ANKRD11 NEK4 CAMTA2
PLAUR IP6K1 WDHD1 SLC46A2 GPR108 MOV10 STRADB RPF2 XCR1 GNPTG RYR2 DNTTIP1 UBL7 DOK1 RFFL MIR320 HADHB DOK2 FAM3A CHCHD3 CTPS2 RPS6KA5 ACP3 EDDM3B TBL2
NELFE TMEM175 DDX60 TRPV2 ITGAV SHANK1 NUP54 KPNA3 HEATR5B USP1 BCL9L NRM GLS SLC35B2 DUSP16 UTP4 ORC3 NOP10 FAM120B AKAP10 TMEM87A MGAT5 PEX13 ARHGAP18 DICER1
MCM4 RBM22 EDEM2 TM2D2 PRPF3 WBP1 COX5B ELMOD2 MBD6 SETD7 CCDC43 ATP9A EFHD1 MST1R AFDN ASNS ANO10 CERS6 E2F4 EXOSC6 PRKAR1A SLC43A2 IRF9 TRMT2A SKAP2
ACBD3 MED1 ITIH4 ADCY4 POM121C LRP6 SERTAD3 TRAPPC9 ENOSF1 RECQL5 AGO1 TRIM33 MANF NAA30 NFIB SMS ANGEL1 CIB1 PDK3 AFG1L C1orf53 MCAT TOMM20 XK RBM10
LOC100124654 PALS1 EDRF1 ZMYM4 KLF12 CLIC4 TRAF1 PCMT1 INTS9 MARCHF5 FASTKD4 DPP6 NCOR2 INVS MID1 ITGA10 EVI5 USP10 MTIF2 JAZF1 PLPP1 GSPT1 UBE3B PCSK7 MAFF
PPP2R5A TDRD3 MAP7D1 NREP SLC16A5 DFFA VPS13B BICDL1 NAGK PGAP6 POLR2B LOC100154128 SMARCD1 RUFY3 KLHL42 KIAA0930 ANAPC4 ATG13 MECP2 FLVCR1 PDE4D RNASEK EMC2 F10 UBR1
SLC26A6 ACOT9 PHACTR3 SLTM RALY DCT UST COQ6 LZIC RYK ETFB SRP54 ASF1A PLAA FBXL4 TTI1 HDAC5 SPAG5 RNF40 IFIT1 ARHGAP45 PDCD7 RLF ITPRIP NIN
TRIM9 MRPL38 FGF10 LRRC28 S100A10 DMAP1 ARMH3 MASTL SRSF5 RBSN RRP15 NR2C2AP FMNL2 ACVR1B STAT5B NTN4 ERICH1 MAN1A2 RPAP2 ARHGEF1 NPEPL1 GSG1L LSM1 SEPTIN9 TMEM131L
N4BP1 ZNF79 MAP3K7 PDE12 HECTD2 MAP4K1 KCTD17 YKT6 FGD1 SEC61B RCN2 KDM1A NUS1 RAP1GAP2 THRA PRDX4 CMTR2 LRTM2 SLC50A1 PIGU BSCL2 NDFIP1 TOR3A PAK1IP1 NGEF
MEPCE TRDMT1 EIF2AK3 HYOU1 MCRS1 CHCHD2 LPIN1 MKRN2 ADAP1 ADK TMEM245 THOC7 MAK16 POLR3C LRRFIP2 SENP3 NEO1 MAB21L3 AZI2 LOC100513346 KIDINS220 SLC18A2 STK16 SPCS1 CNPY3
GOSR2 RFC3 MRPL3 NBEAL2 BCR TBC1D9 C2CD2L CD14 ZKSCAN1 IL17D WDR55 SMU1 SLC9A1 LRRC27 PRR14L FBXO42 WDR91 SEPTIN1 PLCB2 TMEM144 HSDL2 RBM38 FARSB PTPN9 EAPP
ssc-miR-455-3p FAM89A AGPAT4 SCAF4 RWDD2A TNRC18 XRN1 STAMBP DESI2 TAF10 RAB27A KHDC4 PEX2 LNX2 MTMR2 SYTL2 RAB29 RBM26 NOTCH4 UBE4B APOD HS2ST1 IRS1 PPIF ELMO2
LOC100157987 VLDLR CCND2 NASP HYKK LOC100153205 WHR1 NKAPD1 GABARAPL2 LIG3 SPATS2 FECH STRADA MGRN1 MOSPD3 LMNB2 PDAP1 WTAP VARS2 PLPBP SLA C5orf30 ZDHHC9 MAU2 TXNDC12
TSC22D2 ZBTB7A CA13 DAGLA SREK1IP1 PHF2 THUMPD3 POLR2M BCL11B OSBPL1A PRKAB2 ZMIZ2 TCF7L1 PHF8 VTN P2RY1 C5orf15 MTMR14 FYTTD1 PHLPP1 ARF3 CLIP2 STK40 RFK TBC1D23
RHOB EEFSEC YLPM1 DCAF8 FES RNF139 INPP5B CISH MYO1E RAB2A AMMECR1 LCOR NKAP DHX57 CNTLN RSAD2 EIF3I NUP62 TAF4B KLHL2 TCN2 TBC1D22B FBXO9 PCIF1 MIEF1
EOGT ING2 TSHZ1 ALDH6A1 SORD SPAG1 HIGD1A TRERF1 NUDCD1 TSPAN12 TXNDC5 ELOVL1 MED7 SLC22A23 USP38 HSPBAP1 GLRX5 PLD2 THAP5 LOC100621521 PRMT1 ARSG XBP1 SNAPC1 ADGRG1
CNNM3 COQ5 NFATC2 DDHD1 POLB LPP HMGCL F1RXG7_PIG WDTC1 USP12 CAPN15 MGAT2 ZBTB6 C2orf76 KIF21B XRCC5 RNASET2 FAH VPS54 RASGEF1A PEX5 ESS2 RUNX3 GALNS PABPC4
HDGFL3 CHMP2B VMA12 CMAS CD4 PHKB PPWD1 SC5D ARMCX2 FGD3 NFKBIL1 MRPS18A GCC2 ZNF398 SMARCAD1 CLCN6 PHRF1 FAF1 BMP2K LOC102164547 CMPK2 SFXN5 TFAM DLG5 LTA
SPNS2 POLR2G TOP2B MCTP2 RAB22A MORF4L2 CAMK1D ARFIP1 SCD5 KDM5C DRAXIN CHCHD5 ALG2 MBTPS1 SRSF11 TMEM230 ECH1 BRD3 SLC38A5 LOC100515348 POFUT2 SIGLEC5 ZBTB41 AGTRAP PDIK1L
GOLT1B PLEKHM1 DHX37 CFB AKTIP ZDHHC7 LOC100624152 GTF2H3 KRT10 POLR3K A0A5G2QZ01_PIG VCPIP1 HEMK1 GYPC RACGAP1 TGFBR3 ZXDC ERI3 CD40 RPUSD3 COQ8A SUMF2 MOSPD1 AHCY WFDC2
IMMT LOC100739490 HDGF TWF1 CYP4F52 TRPM7 ALPK1 LRRK1 MCM3AP PCGF5 KDELR3 SNRNP40 MFAP3 TMEM165 DNAJC13 DDX54 ssc-miR-769-3p POPDC1 RBM27 GAB2 GUSB RSF1 COPZ2 MYCBP2 USP18
KBTBD7 PML PEX1 CDKN1A ERGIC1 HIRA ACADVL THRB ZBTB7C BMPR1A CDH23 PLA2G2C ZNRF3 CDK8 FAM135A GUCD1 RMC1 NEDD9 NEK6 MTMR3 FAM149A BTD ANP32A CAMSAP1 ANKMY2
DPP9 PABPC1L APIP ZKSCAN8 ATP6V1D KLF3 PTK2B ADO APMAP JMJD8 ZFP14 VSIR WDR43 SUN2 MED23 NEK7 KAT6A TMEM184C KMT5A SLC22A17 SOCS3 C12H17orf75 GSDMD DCTN1 SETBP1
TRIM68 CLN6 NSUN4 IREB2 HECTD3 RTN4R DAPK1 ACTC1 TATDN1 EHHADH EZH1 ACAT2 SH3BP5L ETFA TMBIM4 F1RN91_PIG DOCK1 NCAPD3 WWP2 PUS3 CHST11 RBM15 SIRAL2 MTHFD2L ACADL
DPY19L3 RNF26 IFIT2 SLC5A9 IRAK1 PLEKHA1 ALKBH5 ZNF277 MCUB ITIH2 GAL3ST1 HSPA13 NID1 SPPL3 IMPA1 RTCB ZHX1 XKR8 LRRC20 ATP9B KCNC3 RHEB MLF2 GTF2B GBA2
ALDH4A1 KRAS CA5B I3LN83_PIG ZNF565 TARS1 SMARCD2 A0A287BGX5_PIG GMPR2 CHD6 MRPS22 C15H2orf69 LPAR1 SNUPN ATOSA ZBTB35 CHRNA9 CDK6 TMX1 EIF4E3 WWOX PRDM1 NEMP2 DCAF11 CLSTN1
RTF1 PARP12 PIK3CD EXD2 COL18A1 AGER WDR7 SEMA4D DNAJC15 SLC16A14 KAT8 MAPK8 ANKRD49 LRIF1 NSF F8A1 RUFY2 REEP1 STING1 IGFBP5 ZNF322 CNOT4 ME3 ASH1L GFUS
AUH ROPN1L METTL4 DNAJB11 PHB2 EGLN1 ANKFY1 FTSJ1 SUPV3L1 POLE3 BAX SLC41A3 R3HDM1 MPC2 NME4 NCKAP5L MCFD2 NAA60 IVNS1ABP EGFL8 DERL3 COMMD6 SUDS3 PRMT2 ADAM10
CCT2 MCM8 LRRC41 FICD GAS7 DHX16 AP1B1 INTS1 SNX13 C9 PBXIP1 HIPK3 NBEAL1 SAMD8 DIS3L2 PLEC AP2M1 SLC15A2 ERP29 SMURF1 CD276 SULF2 EXOSC9 MICU1 CDK12
PRELID3B PUS10 UHMK1 CKAP2 MAN2C1 SFTPB FKBP4 ALDH2 UBXN8 LOC100520491 PUM3 NRDC SP4 TCF4 PIGP DDX28 NRBP1 RBM5 SMG5 UBALD1 EEF2 PRAP1 FUNDC2 CEBPA KCNIP1
MIR326 RBBP9 CTIF PPP1R9B ACTL6A B4GALNT2 MRPL18 IARS2 DENND3 TTL C1orf54 AEBP2 HELLS SMARCC1 UQCRC1 ARHGEF6 HIBADH DYRK1B HDAC2 GOLGA1 KLHL28 NIPBL PPP1R15B A0A287B6P1_PIG SLC10A7
PDLIM5 ABCC5 MICAL1 RPIA SNX11 KDM4C CIC PLK2 CREB5 MTO1 TAF5L RBAK RASGEF1B H2AC20 APCDD1L PUS7 DCAF6 AP1G2 LHPP SLC35B1 CXCL12 NAB2 BNIP2 LRRC45 SACK1A
FZD5 HTRA1 GTF3C3 PSMD3 WAPL CHD7 CFP GP1BB ASPHD2 CCT5 TMEM259 MIR503 ABCA3 SLC6A8 NUCB1 MED27 NOLC1 TYMS PAXBP1 CYP51A1 CRYBB3 EIF3D ANKRD52 CWC25 ACADSB
SUCO PLBD2 CASP10 ATN1 KIRREL1 HIVEP2 ssc-miR-181d-5p ILK HACD4 CLDN5 TRMT13 STK25 GNL2 ASB13 CUL2 STX18 FLNB LIMK1 CLCA1 CDS1 CASK UBTF UXS1 MON1B UAP1
CRYGN TSPAN3 PACS1 LAS1L SYPL1 PPHLN1 CNOT8 ASCC3 FBRSL1 C1QL4 ZBTB11 ZBTB24 DENND4B TTYH3 RELCH ARFGEF1 MRTFA COMMD8 FCHO2 PAFAH2 KLHL20 XYLT1 LRRC8B ORMDL2 HR
GCNT1 BTBD1 POLR3GL ALMS1 FRMD4B ARHGDIB CDC14A GNA12 TPP2 OGFOD2 ZBTB39 GRIN2C SCFD1 AP5S1 AGO2 MTOR LZTR1 PPIL4 SIDT2 PXDC1 PFDN2 MID2 VPS8 CTF1 CDC34
PDCL AGPAT2 TNPO1 DDHD2 DZIP1L NTAN1 ADAP2 MAP3K20 SCFD2 RFC4 ANAPC7 P2RX7 FOXO4 SNRPD2 PRIMA1 DDX50 MTF1 GHRHR PCDH7 IGSF3 ASB3 CGRRF1 ZYX LSG1 HNRNPDL
USP30 NAPA PITPNM3 RIPOR1 STAG1 ZMIZ1 SH3GLB2 BOLA3 SNX14 HP EHD4 MAP4K4 ASCC1 H2AC12 CCNB2 FOXO1 AFTPH ADAM19 NT5C S100A6 IDO1 ETFDH SLC39A8 CLN5 ANLN
BCL6 PRPSAP2 PTRH2 BABAM1 RBKS RINT1 KIF11 UBE2A PUF60 PDGFC LOC102162486 TMEM278 WDR70 ODF2 RNF114 MIR574 ATXN7 LOC100522569 DCAF1 CTTNBP2NL ORC4 SUV39H1 TMEM184B LGALS1 ABCB1
GORASP1 NIT1 SLC16A1 VAMP3 DLL1 TMED5 SNRPA1 MGAT4A EVI2A STT3B CD63 PKIG CLEC5A MRPL19 PRPF6 TRARG1 CYTIP NFKBIA IER3IP1 LSM14A FAM120C VPS28 LOC100512195 COG1 SLC38A6
DLD NR1H2 TYSND1 SLC60A1 ABCG1 FYRD1 PRPF39 ZNF26 B4GALT3 C16orf58 PPP1R12C CD180 PRTFDC1 DDX1 CCNT1 MMAB BBS4 DCTN2 GADD45G COL2A1 CLDN3 NDUFA9 ATP5PO RAB18 CWC22
KDM1B TLE4 FOXP4 CRBN F1SDC8_PIG TEX10 IAH1 COPS5 UBE2Z SKA2 S1PR3 EHD1 FBXW4 NGLY1 COG7 RHOT1 NME6 ZFAND2B ARPC5L DLG1 UBQLN4 LSMEM2 PPM1J UNC45B ACACA
IKZF4 NUP155 ARHGEF3 CRHR1 ARHGAP36 GMPPA ARHGAP4 PRM1 JARID2 DAPP1 CSTF1 HMGCS1 CAMK2G LRRC47 PAN2 SS18 KCNJ2 DACT2 COX17 TMEM128 SMARCAL1 CEBPG FRY VIRMA NMI
KLHDC10 LOC100523244 MAPKAPK2 PSMC2 DCAF12 ANKRD27 GORASP2 RANBP17 EIF1AY TMED8 ZDHHC14 PSMD6 RORA MIR338 PHF12 ERGIC3 INPP5D NAV1 UBTD2 ACVRL1 TMEM185A TAPBPL SYNE4 UBE2D4 SLC25A12
DOLPP1 COP1 PIP5KL1 DCAF13 ZMYND11 LARP4 MOB3C ZYG11B TNRC6B GIGYF1 GGA2 EBNA1BP2 IKBKG PITPNA ORAI3 ACSL3 ARL6IP5 SMAP1 NUP210 PREB ICE2 CMTR1 ERO1A CDC42BPB ZRANB2
LOC100624149 CRELD1 SOCS5 TUBB4A PCNX1 ALG3 FPGS SGMS2 CALU NDUFA10 EXTL3 SCAMP5 GPATCH2L SLC39A1 EP300 IRF2 A0A287B5Q2_PIG TIPIN DOCK7 PTTG1IP SLC16A7 MRPL14 TUBGCP3 ARHGAP15 ETV3
KLHL5 LTB4R CD247 KCTD2 ATP6V1C1 PLCD1 APEH MSR1 TMEM191C ZDHHC18 TMEM160 KCNN3 WDR25 RTCA BCL2L13 FADS6 ZBTB47 LOC100515837 GPR160 EBF3 TOR1AIP1 CYP2A19 SSBP4 DONSON CAMK2D
SETD5 GPHN TFIP11 RERE RPS25 APPBP2 USP37 EPB41L1 THOC1 C2CD5 RC3H2 POLR3F SLC35B4 RARS1 NPW RNF11 KMT2C ITGA3 RBM8A HNRNPAB BTAF1 PA2G4 SND1 SERPINB10 INTS3
CASP8 ZNF644 GABPB2 CC2D1B OPHN1 EIF3E GCLC CCDC6 TBC1D22A KAT7 DEF6 HELZ DVL1 XIAP RSRC2 TMEM181 NDUFAB1 EPG5 DDX52 TULP4 ABRACL TSN RASSF8 ASXL1 BDP1
SLC17A5 TTI2 THAP12 OXCT1 BMS1 SLC25A3 ANAPC11 RIPK1 ssc-miR-139-5p SNW1 GPBP1 CHURC1 LOC100524431 CHPF2 EIF5B LMF2 IL17RC SCAF11 ECHS1 ARMC1 MICAL3 GNL3L EPB41 BIN2 ANKRD22
TBC1D2B SLC39A7 POLD3 PFDN6 ARGLU1 BBLN AUTS2 TMEM273 TMEM135 FGFR1OP2 CNPPD1 NCAM1 MYL9 THAP11 MXI1 TMEM63A AP2A1 SRSF10 TSC22D1 PEF1 FTH1 SMAD7 PGM1 TRRAP DLAT
CEP104 KIZ AKAP9 AKAP11 FIS1 UBLCP1 LETM1 LRIG2 COPS8 SYF2 DYNC1I2 VPS13D SGK3 MAD2L1BP RRAS CDC5L C1orf131 ZC3H12D RASA2 PSMD11 ABTB1 CKB EEF2K JUNB CPD
METTL3 VPS18 IKZF5 PLPP4 MAVS NDUFS2 TCFL5 TTC3 PLEKHF1 LOC641352 XPO5 HMMR MBOAT7 F1SCQ0_PIG SLC25A1 KCTD3 TLN1 JPH4 HP1BP3 SNAP29 TATDN2 YIPF2 RASGRP4 SNRK CTDSP2
SEM1 SLC27A4 TRAFD1 UIMC1 SLC25A36 CEP57 TGFBRAP1 CITED1 JPT2 MEGF9 C14H12orf43 ZNF862 ERO1B HBB FOXQ1 MRPL1 NRSN2 SAE1 STXBP5 ARPIN ADD1 SNRNP200 VCL CHD4 PLEKHO1
RGMA NUP85 EIF2AK2 ISG12(A) RAB9A SFMBT1 GALT PELO MINDY1 ARNT SLC5A2 RCOR1 SUSD3 SRP9 NEU1 NLRC5 PTPRE NDUFB9 PPP1R10 CD3G ZNF281 CELSR1 CPSF2 IKBKB ZBTB2
GLB1L I3LBH4_PIG NHEJ1 PRKCH C14orf119 TREM1 LPIN3 TRAP1 CRADD CDKN2C PIM1 CDC40 RNF217 RNF181 ZNF106 SUCLA2 DTNA CD79A RPA1 ACVR2B TRIM47 NDUFS1 DHFR FAM204A ADPRS
PARVA TM7SF3 ATP23 I3LND9_PIG HPS5 SPECC1L PEX14 MEX3A AHCYL1 RMP64 ABCC1 DARS1 ATP6V1H PCF11 TINF2 GATA3 PHKA2 ANXA6 IGF1 ZNF75D SMC2 RHNO1 ATXN1L TXNL1 CEP295
H2AW PTGER4 ANKS1A UHRF2 SERAC1 CYP2J34 COX6B1 STAU2 LAPTM5 ORMDL1 TEAD4 SLC29A3 NABP2 SNX20 ALG10 WDR93 ABCG2A DIP2B CYP3A22 DNTTIP2 PDE4B MTMR10 VEZT ARID1A PPP2R2A
THTPA ITPK1 SRCAP WASHC1 GPER1 CCDC88C PTAR1 SUCLG2 METTL16 TRAPPC11 SBNO2 MYBBP1A KATNAL1 C1GALT1C1 EMC3 KDM8 PLK1 SLC9A8 SZRD1 PINX1 VAV3 KIAA1549 LATS1 RETREG2 NCF4
IQCE RPS18 FMR1 TIPRL GLMP HLCS SORCS1 RUNX1 EXOSC10 SLC2A8 TSFM S100A9 HCN3 ALKBH6 RNF103 GPD1 LOC100524144 DHX58 IRAK3 LOC100736569 CHST2 TMA7 NCAPG2 MTF2 OBSL1
UTP20 KANSL2 NUP188 PLXND1 NUP98 RBM6 SCO2 ATP8A1 PLXNA1 HUS1 PTPN1 HCFC2 XPNPEP3 ARHGAP25 CADPS2 ERMP1 HCLS1 DBF4 POLG PER1 SLC25A33 BMI1 CRYBG1 LSM6 PPP1R7
HCCS UBA7 TVP23C SKIC8 RNGTT SUPT5H DHTKD1 F1S0K0_PIG PLD1 UPTI GAP43 CERS5 F1RF63_PIG GFM1 DHX15 NLN EML3 LOC100515643 SLC25A4 HERC1 SSTR5 WSB2 ARMCX3 ACP1 CLIP1
ORMDL3 CALHM2 TUFT1 AFF4 CAPN7 LEF1 ANAPC13 CCDC127 WT1 COA4 ST7 FLOT2 TRAPPC4 OGT PHB1 HAND2 TXNDC11 GPR180 CUTA NUP42 DYNC1LI1 STK3 MYNN FAM20B LOC100155572
GPN1 CCT3 HS1BP3 CCSAP RECQL TTLL12 TRMT6 SYNDIG1 MIR130B RGS1 BABAM2 TSPO SLC12A6 PBK CAMKK2 TRIO RCBTB2 HIVEP1 KLF8 SEC11C MAIP1 AP1S2 CDAN1 HS6ST2 ALDH18A1
PSMB3 ST3GAL2 SCAF8 MARK4 BROX LITAF DCBLD2 SAMTOR NCAPD2 GUCA2B LTN1 EPC1 RBM18 EHF ZC3H6 PPM1F TFE3 KTN1 RFX1 ARFGEF3 SLC35D1 UBA6 PSMA5 THG1L AHNAK2
RABGAP1L ANOS1-2 MANBA MRE11 CDKN1B ZNF326 MR1 DGKH INIP ASCC2 SLC71A1 CH25H MRPL48 DYNC1I1 NXPE3 CASTOR1 INTS8 SLC41A1 SLIRP DNHD1 EPB41L3 FXYD5 INPP4B REV3L PLA2G3
NELFB AKR7A2 TMEM127 C6orf89 TLK2 ZNF384 LOC100156062 KCNIP2 SEC24C GLIS2 EIF2B5 ACSF2 MAST2 ATF7 VSIG10 AAK1 TIAM1 NES GOT1 PTPN23 ZNF606 ADAMTS10 LRRC3C LRBA PKN2
WASL DENND1A SEMA4A OSGIN2 PPM1G NFYB TTLL5 TPRA1 ACVR1 NUP153 EDF1 VKORC1 GGH STUB1 MYBL2 RPE SMC1A LEPROTL1 ECHDC2 NPR1 SPCS3 VPS72 WDR75 SLC8B1 CHSY1
GNAI3 ZCCHC17 ACOT7 RNF167 BANP TMEM156 ESYT1 FGL2 KAT6B ARHGEF9 CDKAL1 ARHGAP5 SMARCB1 LRR1 STAM DDX42 CD55 NDUFS6 SH3GL3 CZIB GSC2 IRF3 TEX261 GTF2E2 CHMP3
METTL2A B4GALNT1 FBXO32 EIF3J TNFAIP6 LRCH3 RCL1 SMNDC1 PPP1R8 MESP2 ALDH1L2 NIPAL3 SP3 MRPS31 SNTB1 C20orf194 ZNF318 SIAE DAGLB PIK3R5 TRAPPC2B IPO9 I3LKY7_PIG SMYD2 CRAMP1
SETD2 NIFK RPL13A TBC1D30 RIDA NR2C1 PIGN FBXW5 CACNG4 VPS52 TADA2A ZNF827 MBIP MAN1A1 PDCD11 GSTK1 RILPL2 ssc-miR-30a-5p DDX24 ADPGK LEPROT SELL DCP1B MRPL45 COG6
DOP1B SEMA4F DGKQ SPG21 COL15A1 KATNIP ETFRF1 HNF4A UBE2H THYN1 EFTUD2 ZNF280C CPEB2 DPEP1 ATP6V1F MALT1 TMEM170A RPL3 LRCH1 NAA15 HSF1 PDPK1 SMPD2 AMDHD2 SLC6A17
IRF5 TOP2A TRAPPC14 TNRC6C PPME1 TNFSF12 S100A8 PHACTR2 SIRPB2 TEAD1 MRPS15 TM2D3 GPBP1L1 LACTB IKBKE HRH4 CBFA2T2 ACTR8 KPTN AKIRIN1 SLC66A2 KLHDC2 HEBP1 CMIP NSFL1C
PTGES2 GZMB WDR47 MRPS7 ANKRD13C SELENOT TSPYL1 PPP3R1 BRAF CEP85L PPP1R16B ssc-miR-199b-5p ILKAP CYC1 GPX4 PHLPP2 VWA5A LZTS2 XDH INF2 PNO1 LOC100626318 PHETA2 SKP2 SLC39A14
HEATR1 NBL1 SNX2 IL17B STX17 GRIFIN LAMTOR4 SERPINB8 WDR59 TMEM168 CPPED1 CLPB BPIFA1 LIPE ADSS2 WARS1 HAVCR2 PLK4 LDLRAP1 FAM53B FEZ2 CLCN3 PECR EGLN3 NEDD1

Identifier: BTO:0000802
Parent terms: is a macrophage
